Organism: Bos taurus
Source: Gene Ontology annotations
Aspect: biological process
Evidence codes: IEA electronic annotation; ISS sequence or structural similarity

Genes annotated directly (1):
- PLPP6 (phospholipid phosphatase 6): involved in, ISS; IEA

GO term: positive regulation of neutrophil activation
Any process that activates or increases the frequency, rate or extent of neutrophil activation.
Identifier: GO:1902565
Synonyms: up regulation of neutrophil activation; up-regulation of neutrophil activation; upregulation of neutrophil activation
Parent terms: is a positive regulation of leukocyte activation; is a regulation of neutrophil activation
Regulates: positively regulates neutrophil activation
